# Role Of LAT2/NTAL/LAB On Calcium Mobilization R-HSA-2730905

Organism: Homo sapiens
Source: Enrichr library Reactome 2022
Set type: genes taking part in a curated pathway
Resource: https://reactome.org/download-data

Genes (14):
GAB2 SYK GRB2 SHC1 PIK3CA PIK3R1 PIK3CB FYN SLC7A8 PDPK1 SOS1 LYN IGLL5 PIK3R2
